FOXA1 (forkhead box A1)
Homo sapiens, ChEA3 tissue library, colon

Content: genes co-expressed with the factor in samples of this tissue

Co-expressed genes (300):
MCCC2, ESRP2, C2orf72, SH3BGRL2, STARD10, GALM, AKAP1, HADH, TMPRSS13, MPC2, PKDCC, ETFA, CDS1, SEMA4G, CDH1, IL17RB, DUSP16, HNMT, DTX4, ADCY6, EIF4EBP2, PLEKHA6, SH3RF2, MAP7, ABCC6P2,
LGR4, TSPAN13, HSDL2, MAPK13, USH1C, SLC27A2, SLC9A2, GUCY2C, ST14, ECHS1, CHPT1, CMTM4, NET1, HOOK1, AMACR, NHSL3, CEBPA, PRTFDC1, CDC50B, MCU, EPCAM, IDH1, RFLNA, UQCRC2, ERLIN2,
EML4, ZNF703, STX3, MYO1D, SOWAHB, ARHGAP44, ACVR1B, HADHA, SUCLG2, SEPHS2, FZD5, CGN, HNF1A, PITX2, HNF4A, SLC67A2, SLC35D2, RBM47, GALNT12, PHYH, RAB15, CNNM4, GALNT3, PLEKHH1, CAMSAP3,
CKMT1A, MYB, GSR, PKP2, MRPS35, ZDHHC3, ATP8B1, RAB25, LLGL2, GOLM1, SLC44A3, CAPN5, UBL3, ERBB2, GPC3, BDH1, FARP2, IMPA2, MGAT4B, PLEKHG6, ALDH5A1, MARVELD3, ATP1B1, TOX3, BRPF3,
HOXB9, RNPEP, NRARP, ARHGEF16, HSD17B4, SATB2, ABCD3, SHLD2P1, AHSG, PPARG, HMGCS2, ATP5PB, CMAS, CDC42BPG, DERA, DLG3, ERBB3, HNF1B, DMRTA2, EPB41L4B, LGALS4, TTR, PNRC2, FGFR3, EPHX2,
RAB11FIP4, PLEKHB2, TMEM207, SYT13, IHH, CD164, TMPRSS6, C2CD5, RAVER2, ATP1A1, MAL2, FNBP1L, PLCD3, ADD3, AFP, AC016772.4, OR7E91P, F11R, EHHADH, SLC25A13, ZNF511-PRAP1, DNAJC22, SLC22A23, LRRC1, SPINT2,
GLUD1, CMBL, CDX1, PANK1, CTNND1, TDP2, GHITM, PPP1R1B, RAPGEFL1, LNX2, CHDH, CANT1, UGP2, ARHGEF10L, PIK3C2B, MYO5B, MMP15, APOM, VAV3, DAGLA, TRABD2A, PAFAH2, ALDH3A1, HOXA13, SLC25A24,
ATP5F1B, B4GALT4, PDE8A, RP3-407E4.2, HEPH, TJP3, PXMP2, PAPSS2, GSTA2, SGK2, CRYBG1, CFTR, PROM2, SPINT1, CHMP4B, COX7A2L, TMBIM6, CTBP2, COBL, CAT, AC112229.1, HAVCR1, KLC4, ESRP1, LPCAT3,
VIL1, ABCC3, LDHD, NDFIP2, ABO, TSPAN15, SDC1, ACSS2, RALGPS1, TRPM4, TSPAN6, ESRRA, MBOAT1, SCRN2, EPHA10, PWWP2A, PREP, CDH17, PRKAA1, ATP2C2, SLC39A5, PLEKHA7, SACK1E, APPL2, VIPR1,
FUT4, HIGD1A, IRF6, MINK1, OCLN, RAB4A, KRCC1, ARHGAP42, ELF3, AKR1C2, RAB27B, PACSIN2, SMLR1, TCEA3, RP3-366N23.4, FOXA3, REPIN1, TRIM10, ACSM3, LGALS14, USP54, SH3YL1, GDE1, SLC22A5, SMIM14,
PRAMEF7, KLF5, CD24, AHCYL2, PADI2, TFEC, MOB3B, TPRN, MTMR11, HDHD3, PGM1, NR2F6, FAR2, CHP1, FGG, TMEM141, COX5A, PAGE4, GSTA7P, CPT1A, HNRNPAB, TST, SLC44A4, BSPRY, CS,
HSD11B2, GPBP1L1, F7, MMUT, CHP2, MYO1E, SDHD, MGST3, PRR15, FTLP14, GALNT7, ABR, RETSAT, SHLD2, SRC, VTN, GBA2, SNX4, QPRT, DSG2, KIF12, CASK, SPMIP10, SLC35B3, UQCRFS1
